GO term: antigen processing and presentation, exogenous lipid antigen via MHC class Ib
Species: Homo sapiens
Database: Gene Ontology annotations
Description: The process in which an antigen-presenting cell expresses lipid antigen of exogenous origin in association with an MHC class Ib protein complex on its cell surface. Class Ib here refers to non-classical class I molecules, such as those of the CD1 family.
Identifier: GO:0048007
Synonyms: antigen presentation, exogenous peptide antigen; exogenous lipid antigen processing and presentation via MHC class Ib
Parent terms: is a antigen processing and presentation of exogenous antigen; is a antigen processing and presentation of lipid antigen via MHC class Ib
Aspect: biological process
Evidence codes: IBA biological aspect of ancestor

Genes annotated directly: involved in, IBA (5):
- CD1D (CD1d molecule)
- CD1A (CD1a molecule)
- CD1E (CD1e molecule)
- CD1B (CD1b molecule)
- CD1C (CD1c molecule)
